# Mta1 (metastasis associated 1)

Organism: Mus musculus
Source: TFLink, small-scale evidence

Targets (8):
- Pax5 (paired box 5): inferred by curator [TRRUST]; PMID 29087512, 17671180
- Rnf144a (ring finger protein 144A): inferred by curator [TRRUST]; PMID 22184113, 29087512
- Rrm2b (ribonucleotide reductase M2 B (TP53 inducible)): inferred by curator [TRRUST]; PMID 29087512, 19837670
- Clock (clock circadian regulator): chromatin immunoprecipitation assay, inferred by curator [GTRD, TRRUST]; PMID 24089055, 29087512, 27924024
- Six3 (sine oculis-related homeobox 3): inferred by curator [TRRUST]; PMID 20682799, 29087512
- Timp2 (tissue inhibitor of metalloproteinase 2): inferred by curator [TRRUST]; PMID 25153068, 29087512
- Cdkn1a (cyclin dependent kinase inhibitor 1A): inferred by curator [TRRUST]; PMID 29087512, 20071335
- Pten (phosphatase and tensin homolog): inferred by curator [TRRUST]; PMID 22700976, 29087512
